TG(22:1(13Z)/22:5(7Z,10Z,13Z,16Z,19Z)/18:3(9Z,12Z,15Z))
Homo sapiens, Harmonizome dataset HMDB Metabolites of Enzymes

Link: http://www.hmdb.ca/metabolites/HMDB51877
Set type: metabolite
Association: protein-metabolite associations by manual literature curation
Measurement: association by literature curation

Genes (34):
APOA1, APOA4, APOA5, APOB, APOC3, APOE, CD36, CEL, CES1, CETP, CPT1A, CPT1B, CPT2, DGAT1, DGAT2, LIPA, LIPC, LIPE, LIPF, LIPG, LPL, MGLL, MOGAT1, MOGAT2, MOGAT3,
MTTP, P4HB, PLB1, PNLIP, PNLIPRP1, PNLIPRP2, PNPLA3, PNPLA4, SLC27A1
